microRNA set: GO0008328 ionotropic glutamate receptor complex
Species: Homo sapiens
Database: miEAA, miRWalk GO mature

microRNAs (5):
hsa-let-7e-5p, hsa-miR-335-5p, hsa-miR-10a-5p, hsa-miR-375-3p, hsa-miR-1307-3p
